# TBL1Y (transducin beta like 1 Y-linked)

Organism: Homo sapiens
Source: ChIP-Atlas target genes
Method: ChIP-seq peaks within 1 kb of the transcription start site, averaged over public experiments; at most 1,000 genes are listed

Genes ranked by mean peak score (1000):
ADI1, HEMK2, ANKRD26, SPRTN, EXOC8, XRCC5, THOC3, PHF12, PREB, POLA2, XRCC2, CCDC12, MYPOP, SDHA, CCDC127, NPRL3, GARIN5A, EMC10, POU2F1, PITPNB, STK32C, LRRC27, ATP6V0E2, TUBD1, RPS6KB1,
SAMHD1, SRSF10, SMIM11B, SMIM11, FAM222B, DAGLB, ZNF12, CKLF-CMTM1, CKLF, RAD21, C10orf88, DDRGK1, NBPF1, KHDRBS1, KDM8, ENTPD6, RANBP3, LUC7L2, PRMT2, FMC1-LUC7L2, FMC1, PABIR1, PDRG1, DNAJA3, EID2B,
SAYSD1, ZNF576, IRGQ, HNRNPH1, SELENOI, ADGRF3, SYNGR4, HINT1, MCRS1, DFFB, CEP104, ASNSD1, ASDURF, CHD1, TSLIG3A, HNRNPA1, CBX5, TMED4, MRS2, CSNK1A1, RPP38, TXNL1, TMEM250, SNRNP70, MAN1B1,
SLC2A11, FAM220A, MIS18A, MBD1, MLST8, HINFP, FBXO31, KANK1, SAFB2, SAFB, SPOP, IFNAR1, ABCF3, DPF2, LIAT1, RCBTB2, VPS26B, NCAPD3, KATNIP, GTF3C1, MYCBP2, POLR3B, BLOC1S4, CYCS, RPL36,
RAB35, APC, ZBTB17, MOK, PCGF1, NDUFS7, NAPG, PPP2R3B, SUMF2, SH3YL1, ACP1, YEATS4, NUP50, TRIM37, ZNF559-ZNF177, ZNF559, TAX1BP3, EMC6, WDR4, LONP1, CATSPERD, ALAS1, DSN1, PTTG1IP, CDC7,
ARPC1A, INO80C, SMG9, ZNF583, ARMC2, POMT1, FIP1L1, SPDL1, KCTD13, EID1, CASP2, SPPL2B, LSM7, SETD1A, NDEL1, RTN3, ZC3H8, RBAK-RBAKDN, RBAK, BCAR3, RABIF, OARD1, NFYA, AP3B1, RBM7,
C11orf71, MTRNR2L2, DYRK1B, MOCS2, SAE1, COX18, THAP12, GVQW3, SMARCA4, CHMP7, SUGP2, ARMC6, MRPL17, MYCBP, RNF32, DEMA1, CLN5, PPP2CA, EIF2S2, POFUT2, DYNC2I1, LOC100289561, HNRNPL, TMEM43, CHCHD4,
RPS29, MTRNR2L8, CISD1, MAP2K7, OSCAR, NDUFA3, PGRMC2, VPS4B, PARK7, RALGAPB, KIFAP3, UNG, CCNT2, NOB1, CHMP2A, ZNF248, HP1BP3, SRSF1, EEF1AKMT1, RAB18, ZNF652, PGAM1, XRCC1, GMCL1, PAGR1,
AMACR, SMAD4, PHF14, ZNF473, VRK3, KIF22, RAB23, POLR2J3, TSEN2, TDP2, ACOT13, PLEKHG2, ATP5PO, PPME1, C2CD3, GDF5, DTX2, CEP250, ZNF638, TIA1, DHX34, PBLD, NUP62, IL4I1, HNRNPH3,
ATF5, MTHFSD, SNAP47, JMJD4, MRPL54, STARD6, C18orf54, COG6, KDM3A, USP21, RSRP1, NDUFA8, MORN5, INTS13, FGFR1OP2, SELENOT, DEDD2, ASCC1, ANAPC16, LOC100287896, LIPT2, TOLLIP, CRB1, RBM12B, RPIA,
TMEM141, ZNF839, COP1, ABCA3, ZC3H14, MSL2, ELP6, PPP6R1, RDM1, THAP7, KIF3A, HBS1L, GRB2, ING1, GTF3A, DAD1, SEC11C, THAP5, DNAJB9, ASB8, INTS7, DTL, PAIP2, TERF2IP, KARS1,
CBX1, WDPCP, MDH1, TRMO, THOP1, XPO5, POLH, MLH3, SMARCC2, EID2, GATD3B, GATD3, STX12, METTL26, TMX3, CCDC102B, ZNF420, AP1M1, PPP1CB, CFAP206, RAD23B, RTL10, GNB1L, MRNIP, BANP,
NUDCD2, HMMR, CENPBD1P, SLX4, PKD2L2, ZMYM4, SYS1, RNF149, SLC35B3, SCO2, ZBTB21, ARHGAP35, ACAD9, GFOD2, CYRIB, TMEM106B, RSRC1, MTCH2, NBPF3, GSPT1, C6orf136, FAM24B, TBC1D5, TRAPPC3, SAMTOR,
SRPRB, ATP5MC2, PTK2, BBS2, ZNF444, MRPL45, E2F6, MGA, CALCOCO1, MAP1LC3B, RAB11A, TIGD6, HMGXB3, TRNAU1AP, POLN, HAUS3, CHMP2B, AP1G2, RAPGEF6, BOD1, CHMP4B, UTP18, MBTD1, GDPD1, ATP6V1F,
SRRM1, WDR13, U2AF2, ST3GAL2, SPDYE14, SPDYE10, PPAT, PAICS, SARS1, ZDHHC12, STAG1, CC2D1A, BRME1, ALKBH5, PPA1, NFX1, C15orf40, TMEM175, GAK, UQCR11, NAGK, GARS1, ADAM10, FBXO48, APLF,
RAD23A, ZSCAN32, ZNF174, VPS13A, TAOK2, DNA2, CC2D1B, RAB1A, ALDH16A1, ALG8, FADD, UNK, ZNF692, NDFIP2, MKNK1, CXorf38, IFT70A, TSGA10, C2orf15, POLG, TIMM22, STK38, MAPKAP1, PIGF, CRIPT,
TMEM70, CCDC150, ZNF33A, MKNK2, FBXW11, EXOSC5, BCKDHA, CEP295, UBN2, NPM1, SPAST, PAM16, SEPTIN2, HDLBP, UCKL1, MPC2, DCAF6, ARLN, MRTFB, AATF, UQCC5, ZNF302, MROH1, DLD, VDAC3,
SKA1, SPATA1, NANP, GNG5, LAGE3, FBXO5, NUDCD1, VCPIP1, C8orf44-SGK3, UROS, BCCIP, KLHL27, TTC13, MYL5, MST1, ATP5ME, TSSC4, TBCA, POM121, UQCRC1, FNBP4, BRPF1, TENT4A, GPAA1, TMX1,
MAP4K1, EIF3K, DHX9, SEPSECS, RB1CC1, PDXDC1, NF1, B3GALNT2, PLS1, OTULIN, FUT8, SIX5, SLC35D1, HEATR5B, GPATCH11, BRD2, MRPS18C, HELQ, TMEM14B, TM9SF2, ZNF701, GNPDA2, ESCO1, PPM1D, GOLGA1,
CBLL1, EIF2AK1, ZBED11, FAM120B, ARPC2, SRP54, ENPP4, CLIC5, PARD6B, SACM1L, OSER1, ATG7, POMT2, GZF1, GSTZ1, SLC39A6, RFX1, WWOX, TOP1, TSACC, CCT3, TRAM1, NUP214, STK25, HEXIM1,
PTPN4, TOMM20, GID8, DIDO1, NAPB, ZMYND12, PPCS, PHLPP1, CCDC30, CASTOR2, SWI5, GOLGA2, SCAPER, SYMPK, IPO11, VAPB, TMEM50A, FITM2, RALBP1, GEMIN2, WIPI2, LOC100421372, HSPA14, CDNF, SMARCD2,
FBL, LIG4, CEP20, ATP6V1C1, NAMPT, ETFDH, C4orf46, ADPGK, USO1, RNF19B, FXR2, P3H1, IDE, SKIC3, ARSK, PAPOLA, WBP4, ELF1, SPATC1L, FEM1A, HYLS1, ZNF84, EXOG, NOL7, ZNF182,
SPACA5, DCAF8, SFSWAP, MRPL24, HASPIN, PFKFB4, FAM133B, KANSL1, SPEN, NFXL1, BRK1, RGL1, ARPC5, CCDC90B, ACTN4, AIP, IFT172, IFRD2, RRP1, PEMT, GPATCH8, PACC1, CFAP418, TDG, PDCL3,
COX6A1, TMEM106C, CCS, CCDC87, PALB2, DCTN5, TSNAXIP1, RANBP10, DNAJC28, HDHD2, TUBG1, RETREG3, MTHFD1, ZNF527, HEATR3, TMEM209, WDR18, TNKS2, BLOC1S2, SMARCE1, NAA16, MTRF1, MRPL36, DOCK9, VCF1,
MTNAP1, ZNF428, OXSM, NGLY1, CNOT4, ZNF281, BTRC, AMZ2, SSH2, EFCAB5, KBTBD6, TPRA1, TBC1D7-LOC100130357, TBC1D7, DHDDS, CLN8, ZC3H15, PDCD2L, CAPNS1, THAP11, FAU, TFG, QTRT2, CCDC191, CARNMT1,
TRMT61B, PPP5C, TMED3, CWC25, OPA1, PCIF1, PCDH9, SLC37A4, TIGD1, EIF4E2, SRSF2, MFSD11, NDUFV3, PSENEN, AKTIP, PMS1, ORMDL1, ATP6V1G1, UCHL3, COMMD6, C1orf74, CKS2, ZSWIM9, LIG1, DDX11,
SMARCC1, DOLPP1, STIM2, ELOF1, SLC30A5, UQCRFS1, TCAIM, MAD2L1, CANT1, THYN1, ACAD8, PTPN23, RPUSD4, SIRAL1, CD320, SHBG, CTDP1, BCL10, P4HA1, HAUS5, ZNF468, RIOK2, TTC9C, RABGGTA, HNRNPUL2,
KLHL7, CENPS-CORT, CENPS, YIPF5, KCTD16, HARBI1, COQ10B, ATG13, PLK4, PATL1, TRIM39, ZFP69B, RAB14, GSN, CPLANE2, WDR43, SSNA1, ANAPC2, SLC3A2, SHC1, CKS1B, SLC27A4, SERTAD3, IFRD1, TZMP1,
RAB1B, EIF2S1, ATP6V1D, SRD5A1, LYSMD3, CZIB, MTF2, PRPF39, EXOSC10, TMEM14A, ZNF624, MCM2, RBM14-RBM4, RBM14, SAP30, PLD3, C19orf47, ABCB10, RFXAP, ZNF765-ZNF761, ZNF765, PSTK, PIGH, PCCB, POLR2J,
ERCC6, EIF2D, PSMA2, MRPL32, BTF3, ARF4, CCNQ, CFAP410, PPP6R3, SGTA, SCAF1, BLTP1, ATP5MJ, NUP107, RPL26L1, NT5C3A, NDUFS6, UIMC1, SNAPC3, LDHA, PPP1R12B, PHF23, DDX23, TCF19, CCHCR1,
TCTA, RHOA, HSPE1-MOB4, HSPE1, HSPD1, PHB1, TOR1AIP1, EIF5A, COMMD8, B9D1, TTC33, RPP14, HTD2, FLYWCH2, ZSCAN30, NDUFA6, CHMP3, PPP6C, DNMT1, NBEAL1, RIDA, POP1, MIB2, FOXA3, WTAP,
SOD2, GTF2H4, AKIRIN2, DPP9, ZNF713, NUF2, ZMYM1, AKT2, LINS1, HEXIM2, ASB7, SMPD3, TAF1B, SPPL3, TIMM21, SYPL1, FBXO15, EIF1, ZFP1, NIPA2, SNURF, SNRPN, POLR3E, ZNF865, SLC38A12,
NAT9, HIKESHI, COPG1, PCNA, NSMCE3, SMIM14, RNF38, NDUFA12, PSMA4, POP7, ZSCAN22, SETD4, OCIAD1, CCT5, ATPSCKMT, NOMO3, ZFYVE16, CENPN, ZNF337, PAFAH2, GPBP1L1, ZNF76, USP37, CNOT9, UBXN7,
MTFMT, PDCD6IP, SAP18, NXF1, WDR62, THAP8, KRI1, YY1AP1, SRPK1, SDHB, DAP3, SEC22C, LENG8, SRCAP, REXO2, LOC730183, KBTBD7, METTL15, KIF18A, RPL8, GGNBP2, SSB, RAD51AP1, FERRY3, SMIM13,
TRIM23, TRAPPC13, SHLD3, NPAT, ATM, TMEM69, SMARCAL1, ANGEL2, UBR4, SS18L2, LENG1, GPBP1, PPP1R7, PASK, TBCB, POLR2I, MCOLN1, CLPB, CCNI, ZNF546, ROPN1L, CIPC, CEP63, ANAPC13, GTPBP10,
SESN1, IMMT, ARL1, THOC1, KMT2B, CSDE1, C9orf40, PAPSS1, GRSF1, TMEM41A, WASHC5, SOX6, PEX3, NSMCE2, MPHOSPH6, C11orf58, ADAT2, INVS, ERP44, VARS2, RSU1, RBMX2, CDK16, TRIT1, ORMDL3,
CDC42, TMEM109, CEP57L1, RPP40, MBD4, IFT122, MKRN1, NME1-NME2, NME1, TBC1D25, SRSF11, STARD7, RFXANK, PDE4DIP, YJU2B, BORCS8, EXOSC8, FARSB, SARS2, MRPS12, GTF2I, PSMC3, LPCAT3, FLYWCH1, PSME3,
TTLL4, PUM2, FAM219B, UBTD1, MMS19, STPG2, SNAP23, SDCBP, SCAP, PRCC, ATAD1, ADIPOR2, ZFP82, HMGN4, MRPS23, PRMT9, PCMTD2, SOS1, LYPLA1, ZNF286A, SMC6, GEN1, CBR4, PTPN2, ITFG2,
UGGT2, ARMC8, GSK3B, ZSCAN5A, SBDS, SCAF11, RBBP8, BLOC1S5, THRAP3, RPL5, DNAJC3, EHMT1, AKAP8, CCNL1, CEP192, ZNF582, PLEKHB2, MIB1, DNAJB12, FAM13B, CTU1, LTA4H, TUBG2, PRELID3B, MSH5,
LOC102724594, U2AF1, PCID2, CUL4A, WDR5B, MTIF3, FAM227A, CBY1, ZMAT5, UQCR10, DENND2B, CDK8, ANAPC11, ALYREF, LASP1, RPL13A, CDC5L, NOMO1, NAA50, DCAF12, ATP6V1A, EZH1, CXXC1, RABGEF1, COPB2
